Organism: Homo sapiens
Source: Human Phenotype Ontology gene annotations

Genes with this phenotype in their diseases (11):
- AP2M1 (adaptor related protein complex 2 subunit mu 1): intellectual developmental disorder 60 with seizures (OMIM:618587, 1/4); Epilepsy with myoclonic-atonic seizures (ORPHA:1942, very frequent)
- CAMTA1 (calmodulin binding transcription activator 1): cerebellar dysfunction with variable cognitive and behavioral abnormalities (OMIM:614756, 1/3)
- CHD2 (chromodomain helicase DNA binding protein 2): Epilepsy with myoclonic-atonic seizures (ORPHA:1942, very frequent)
- GLUL (glutamate-ammonia ligase): developmental and epileptic encephalopathy 116 (OMIM:620806, 1/9)
- MED13 (mediator complex subunit 13): intellectual developmental disorder 61 (OMIM:618009, 1/13)
- NEXMIF (neurite extension and migration factor): Epilepsy with myoclonic-atonic seizures (ORPHA:1942, very frequent)
- SCN1A (sodium voltage-gated channel alpha subunit 1): Epilepsy with myoclonic-atonic seizures (ORPHA:1942, very frequent)
- SLC2A1 (solute carrier family 2 member 1): Epilepsy with myoclonic-atonic seizures (ORPHA:1942, very frequent)
- SLC32A1 (solute carrier family 32 member 1): generalized epilepsy with febrile seizures plus, type 12 (OMIM:620755, 2/34)
- SLC6A1 (solute carrier family 6 member 1): epilepsy with myoclonic atonic seizures (OMIM:616421, 8/8); Epilepsy with myoclonic-atonic seizures (ORPHA:1942, very frequent)
- SYNGAP1 (synaptic Ras GTPase activating protein 1): Epilepsy with myoclonic-atonic seizures (ORPHA:1942, very frequent)

Phenotype: Generalized myoclonic-atonic seizure
A generalized myoclonic-atonic seizure is a type of generalized motor seizure characterized by a myoclonic jerk followed by an atonic motor component.
Identifier: HP:0011170
Synonyms: Generalised myoclonic-atonic seizure; Myoclonic atonic seizures; Myoclonic-astatic seizure
Parent terms: is a Generalized-onset motor seizure
